Gene list: serine palmitoyltransferase complex
Species: Homo sapiens
Database: Harmonizome dataset GO Cellular Component Annotations 2025
Link: http://amigo.geneontology.org/amigo/term/GO:0017059
Set type: cellular component
Association: gene-cellular component associations from curated gene annotations
Measurement: association by literature curation

Genes (8):
- ORMDL1 (ORMDL sphingolipid biosynthesis regulator 1)
- ORMDL2 (ORMDL sphingolipid biosynthesis regulator 2)
- ORMDL3 (ORMDL sphingolipid biosynthesis regulator 3)
- SPTLC1 (serine palmitoyltransferase long chain base subunit 1)
- SPTLC2 (serine palmitoyltransferase long chain base subunit 2)
- SPTLC3 (serine palmitoyltransferase long chain base subunit 3)
- SPTSSA (serine palmitoyltransferase small subunit A)
- SPTSSB (serine palmitoyltransferase small subunit B)
